# congenital structural myopathy

Organism: Homo sapiens
Source: Harmonizome dataset DISEASES Text-mining Gene-Disease Association Evidence Scores
Set type: disease
Association: gene-disease associations from automated text-mining of biomedical literature
Measurement: association by text-mining

Genes (109):
RYR1, NEB, ACTA1, TPM3, TPM2, TPM1, CFL2, TNNT1, SELENON, KBTBD13, CACNA1S, RYR2, LMOD3, C16orf82, MYOT, MYPN, FKBP1A, CASQ1, RYR3, CASQ2, TNNI2, MTM1, ACTC1, TNNT3, QDPR,
ATP2A1, ACTN2, DNAH8, KLHL2, MYH4, MYH7, ADGRG2, TNNT2, TRDN, TTN, TFDP3, TNNI1, SULT2B1, TCAP, MMD, CRYAB, CHRNG, CYP2F1, MYH6, MYH8, CFL1, HLF, SRL, SUCLA2, TMEM70,
SLN, DMD, MYOD1, NEXN, DSTN, VCL, LAMA2, FLNC, ANKRD1, GLE1, CHRND, MYF6, HRAS, HRC, CYP2A13, ZYX, FKTN, SNRPA, PALLD, PLN, DYSF, RAPSN, SHC2, FHL1, AMPD1,
CUL3, CALM3, CALM2, CALM1, APOA2, MYL2, ENDOG, DNM2, CHRNA1, NEFL, ITPR1, ASPH, PYGB, PYGL, MB, PYGM, MCOLN1, DES, NID1, CANX, NDUFB11, SRF, NTRK1, ATP2A2, CYP2A6,
CKM, EIF2S1, NFATC1, LAX1, C1QBP, PIK3C2A, PAX7, PI3, CAPN3
